Organism: Rattus norvegicus
Source: Alliance of Genome Resources disease annotations
Evidence codes: IEA electronic annotation

Associated genes (1):
- Lamb1 (laminin subunit beta 1): implicated via orthology, IEA based on LAMB1 (Hsa)

Disease: leukoencephalopathy with variable cortical brain malformations and/or hydrocephalus
A lissencephaly characterized by hydrocephalus, seizures, severely delayed psychomotor development, and cobblestone changes in the cortex, more severe in the posterior region, and subcortical band heterotopia that has material basis in homozygous or compound heterozygous mutation in the LAMB1 gene on chromosome 7q31.1.
Identifier: DOID:0112230
Synonyms: COBBLESTONE LISSENCEPHALY WITHOUT MUSCULAR OR OCULAR INVOLVEMENT; LAMB1-related condition; LIS5; lissencephaly 5
Parent terms: is a lissencephaly; is a autosomal recessive disease
